NON RARE IN EUROPE: Infantile capillary hemangioma ORPHA:464293
Homo sapiens, Enrichr library Orphanet Augmented 2021

Set type: genes associated with a disease
Resource: http://www.orphadata.org/

Genes (103):
ADAMTS9, ADGRF5, ADGRL2, ADGRL4, AFAP1L1, AMOTL2, ANGPTL2, ANTXR1, APLNR, BCL6B, BGN, BOC, C1QTNF5, CACNA2D1, CALD1, CCDC3, CCN1, CCN2, CDH11, CDH5, CGNL1, CLEC14A, COL14A1, COL3A1, COL4A1,
COL4A2, COL5A1, COL5A2, COL6A1, CXCL12, CYYR1, DAB2IP, DOCK1, DPYSL3, ECSCR, EDNRA, EDNRB, EFEMP1, EGFLAM, FAT4, FBXL7, FERMT2, FLT4, FRZB, FSTL1, FZD4, GJA1, GJA5, GLI3, GPRC5B,
HMCN1, HTRA1, IGFBP5, JCAD, KDR, KIRREL1, LAMB1, LAMB2, LDB2, LIFR, LMOD1, LRIG3, LRP4, MAGI1, MCAM, MMP2, MOCS1, MPDZ, NES, NOTCH3, NUAK1, NYNRIN, PARD3B, PCDH18, PODXL,
PREX2, PRKG1, PTH1R, PTPN21, PTPRG, PXDN, RAMP2, RASL12, RBFOX2, RGS5, ROBO4, SCARA3, SFRP1, SH3D19, SHANK3, SLCO2A1, SLIT2, SMARCA1, SOX17, SULF1, SYDE1, TEAD1, TEK, TJP1, TMEM47,
TNS2, YAP1, ZNF423
